Transcription factor: GATA1 (GATA binding protein 1)
Species: Homo sapiens
Database: ChEA3 tissue library, adipose
Content: genes co-expressed with the factor in samples of this tissue

Co-expressed genes (300):
TRIM10, IFIT1B, HBB, CMTM5, CABP5, FBXO7, HBA2, LTB, NFE2, ASGR2, PF4, LY6G6F, ALAS2, CXCR2P1, HBA1, CD22, MAP4K1, ARHGAP9, PAGE2B, CLEC1B, SELPLG, GPSM3, PLAC8, NAPSB, JAML,
CMTM2, IL2RB, ACRBP, HSH2D, TMC8, AQP10, C11orf21, LAT2, RGS18, PRF1, CD19, TRBC2, SLA2, CD247, SELL, DENND1C, GIMAP2, ZAP70, CD300LF, SNX20, ADIPOR1, CLEC17A, KLRB1, SERPINA1, FCRL2,
CD37, LPAR2, IL2RG, CTSW, DEF6, APOBR, LTA, KIR3DL2, SPN, CD79A, FCRL3, CARMIL2, CD40LG, WAS, CXorf65, TRGC1, MPIG6B, CFP, S100A8, LCK, RASAL3, GAPT, KLRK1, ITGB7, RHOH,
LST1, CD300E, SLAMF6, TRAV8-6, FYB1, PRKCB, NCR3, TRBC1, CD5, ARHGAP30, APOBEC3A, TCL1A, NLRC3, OR2W3, MS4A1, CD7, GFI1B, FAM30C, ARRDC5, GRM2, ITGAL, TIGIT, TRGC2, GMFG, EVI2B,
TRAV8-2, HSPE1P18, MAP3K7CL, CX3CR1, NME8, MTCO3P5, CD48, TRBV23-1, TAGAP, KLRF1, VSTM1, BIN2, SH2D1B, ENKUR, TMEM71, GPR55, TRAV27, SLC25A37, KIR2DS2, TMEM156, LY9, RCSD1, BTLA, CD2, JAK3,
FUT7, TBX21, GIMAP5, MYO1F, TRGV9, KEL, HCLS1, S100Z, PROK2, TRBV2, TRAV9-2, C12orf42, CD3D, RP4-742C19.12, TREML1, TTC24, GNLY, HOPX, CEACAM21, EOMES, PTPRC, GIMAP7, LILRA2, SEMA4D, IKZF1,
RASSF5, TRBV29-1, LITAF, PRR30, UBASH3A, CYTIP, TSPAN16, IL18RAP, CTB-133G6.1, MNDA, C19orf38, NKG7, ARHGAP25, TRAV14DV4, CXCR1, KIF21B, CLEC2D, CEACAM4, SIRPG, ARHGDIB, RASGRP4, SH2D1A, RASGRP2, LYN, CCR2,
TTC16, HAL, CCL5, CXCR4, GZMK, SIT1, TRAT1, TRAV8-3, ERMN, OLIG1, TRAF3IP3, TRBV30, RIPOR2, TIPE2, RP11-432M8.5, ADAM8, TRAV1-2, TRDV2, TRAV17, PSD4, DPEP2, NAT8B, GZMB, LCP2, PSTPIP1,
TRAV4, TRAC, REM2, GPA33, GP9, PTAFR, ARRB2, MS4A3, TRBV19, ERVW-2, AC079325.6, CD53, MYO1A, ITK, PTCRA, IL7R, CSF3R, DIPK1C, TRBV5-4, PHOSPHO1, TRBV20-1, CD3E, AVPR1B, CD79B, TRBV18,
CLEC7A, TRBV7-2, RNF43, TMEM91, TRAV12-2, CASP10, TFAP2D, MSL3, VNN2, CORO1A, GRAP2, DENND2D, SP7, SLFN14, GAB4, MAL, OSCAR, TRAV23DV6, GLT1D1, CASP8, HVCN1, TXK, PTPN7, TIGD3, LBX1,
AIF1, PRAM1, TNFRSF13B, PYHIN1, NCR1, DOK3, RP11-693N9.2, TRBJ1-6, HCK, CLEC12B, FCRL1, TRGV10, BCL11B, NUTM2HP, DMTN, P2RY10, GOLGA6L1, SLAMF1, H3-3A, IPCEF1, KLHL6, FCRL6, TRAV16, CD28, RP11-327P2.7,
TMEM50B, LEF1, CACNA1F, TRBV6-5, U82695.5, CLEC4A, MUC12, GPR174, KRT72, SPNS3, XCL2, RP11-75L1.2, NLRP9P1, NAT16, GIMAP4, CASP1, EVI2A, AC009299.4, CCR12P, TRAV13-1, FPR1, SIGLEC5, FGL2, HMGB3P32, ATG16L2
